Organism: Arabidopsis thaliana
Source: Gene Ontology annotations
Aspect: biological process
Evidence codes: IBA biological aspect of ancestor

Genes annotated directly: involved in, IBA (6):
AT3G11964, AT4G30990, AT5G14050, AT5G22100, PUM23, TOZ

GO term: endonucleolytic cleavage in 5'-ETS of tricistronic rRNA transcript (SSU-rRNA, 5.8S rRNA, LSU-rRNA)
Endonucleolytic cleavage within the 5'-External Transcribed Spacer (ETS) of a tricistronic rRNA transcript that contains the Small Subunit (SSU) rRNA, the 5.8S rRNA, and the Large Subunit (LSU) rRNA in that order from 5' to 3' along the primary transcript. Endonucleolytic cleavage within the 5'-ETS of the pre-RNA is conserved as one of the early steps of rRNA processing in all eukaryotes, but the specific position of cleavage is variable.
Identifier: GO:0000480
Parent terms: is a endonucleolytic cleavage of tricistronic rRNA transcript (SSU-rRNA, 5.8S rRNA, LSU-rRNA); part of maturation of SSU-rRNA from tricistronic rRNA transcript (SSU-rRNA, 5.8S rRNA, LSU-rRNA)
